# Hereditary cryohydrocytosis with normal stomatin

Organism: Homo sapiens
Source: Orphanet rare diseases and associated genes

Hereditary cryohydrocytosis with normal stomatin is a rare, hereditary, hemolytic anemia due to a red cell membrane anomaly characterized by fatigue, mild anemia and pseudohyperkalemia due to a potassium leak from the red blood cells. A hallmark of this condition is that red blood cells lyse on storage at 4 degrees centigrade.

Associated genes (1):
- SLC4A1 (solute carrier family 4 member 1 (Diego blood group)): disease-causing germline mutation(s), PMID:16227998

Identifier: ORPHA:398088
Parent terms: is a Hereditary stomatocytosis
